Organism: Homo sapiens
Source: TISSUES (Jensen lab), knowledge channel; confidence from 1 to 5
Aspect: BrendaTissueOBO

Genes annotated directly: confidence 4, UniProtKB-RC (6):
SEZ6 SAP30L TGFBR3L HAUS7 PGBD5 NEU4

Term: oligodendroglioma cell
A rare, slow-growing tumor cell that begins in the oligodendrocytes (brain cells that provide support and nourishment for nerve cells).
Identifier: BTO:0000963
